Organism: Mus musculus
Source: singleCellBase
Tissue: Pituitary glands

Markers, PMID 30335147 (1):
- Pou1f1 (POU domain, class 1, transcription factor 1)

Cell type: Proliferating cells, Pituitary glands
Subtypes: Proliferating pou1f1 cells
Papers: Single-Cell RNA Sequencing Reveals Novel Markers of Male Pituitary Stem Cells and Hormone-Producing Cell Types
